Organism: Homo sapiens
Source: miEAA, GO Annotations indirect mature

microRNAs (37):
hsa-let-7b-5p, hsa-miR-10a-5p, hsa-miR-10b-5p, hsa-miR-1271-5p, hsa-miR-141-3p, hsa-miR-182-5p, hsa-miR-18a-5p, hsa-miR-19b-3p, hsa-miR-21-5p, hsa-miR-219a-5p, hsa-miR-22-3p, hsa-miR-221-3p, hsa-miR-29c-3p, hsa-miR-31-5p, hsa-miR-3136-5p, hsa-miR-329-3p, hsa-miR-335-5p, hsa-miR-342-3p, hsa-miR-362-3p, hsa-miR-3667-3p, hsa-miR-4439, hsa-miR-4707-3p, hsa-miR-4711-5p, hsa-miR-4793-5p, hsa-miR-5196-3p,
hsa-miR-520c-3p, hsa-miR-589-3p, hsa-miR-615-3p, hsa-miR-6734-3p, hsa-miR-6752-3p, hsa-miR-7108-3p, hsa-miR-7112-3p, hsa-miR-744-5p, hsa-miR-769-3p, hsa-miR-8485, hsa-miR-93-3p, hsa-miR-943

microRNA set: regulation of non-canonical Wnt signaling pathway (GO:2000050)
